SCH-546909
Homo sapiens, Probes & Drugs

Targets (5):
- AURKA (aurora kinase A): biochemical pActivity 5.3
- AURKB (aurora kinase B): biochemical pActivity 5.67
- CDK1 (cyclin dependent kinase 1): biochemical pActivity 6.68
- CDK2 (cyclin dependent kinase 2): biochemical pActivity 6.85
- CDK4 (cyclin dependent kinase 4): biochemical pActivity 5.78
